Regulator (lncRNA or gene): lncRNA-14327.1
Species: Homo sapiens
Database: LncTarD

Positively regulated targets (1):
- KCNN4 (potassium calcium-activated channel subfamily N member 4): Endometrial cancer, protein stability, cell migration(+);cell invasion(+); PMID 31819513
